Gene list: HCC202
Species: Homo sapiens
Database: Harmonizome dataset COSMIC Cell Line Gene CNV Profiles
Description: disease: primary ductal carcinoma (Cell Line Ontology, CLO_0003649)
Set type: cell line
Association: gene-cell line associations by copy number variation of gene across cell lines
Measurement: copy number variation by microarray

High copy number (74):
- MAGEA8-AS1 (MAGEA8 antisense RNA 1)
- EOLA2-DT (EOLA2 divergent transcript)
- MAGEA8 (MAGE family member A8)
- MTMR1 (myotubularin related protein 1)
- EOLA2 (endothelium and lymphocyte associated ASCH domain 2)
- NSRP1 (nuclear speckle splicing regulatory protein 1)
- EFCAB5 (EF-hand calcium binding domain 5)
- MIR423 (microRNA 423)
- CPD (carboxypeptidase D)
- MIR3184 (microRNA 3184)
- TMIGD1 (transmembrane and immunoglobulin domain containing 1)
- SLC6A4 (solute carrier family 6 member 4)
- BLMH (bleomycin hydrolase)
- GOSR1 (golgi SNAP receptor complex member 1)
- SSH2 (slingshot protein phosphatase 2)
- CORO6 (coronin 6)
- ANKRD13B (ankyrin repeat domain 13B)
- HOXB3 (homeobox B3)
- HOXB8 (homeobox B8)
- HOXB4 (homeobox B4)
- MIR10A (microRNA 10a)
- HOXB7 (homeobox B7)
- HOXB5 (homeobox B5)
- HOXB6 (homeobox B6)
- HOXB-AS1 (HOXB cluster antisense RNA 1)
- HOXB9 (homeobox B9)
- TTLL6 (tubulin tyrosine ligase like 6)
- SNF8 (SNF8 subunit of ESCRT-II)
- ATP5MC1 (ATP synthase membrane subunit c locus 1)
- HOXB2 (homeobox B2)
- UBE2Z (ubiquitin conjugating enzyme E2 Z)
- HOXB1 (homeobox B1)
- MIR3185 (microRNA 3185)
- CALCOCO2 (calcium binding and coiled-coil domain 2)
- HOXB13 (homeobox B13)
- HOXB-AS3 (HOXB cluster antisense RNA 3)
- MIR196A1 (microRNA 196a-1)
- SKAP1 (src kinase associated phosphoprotein 1)
- FBXL20 (F-box and leucine rich repeat protein 20)
- MED1 (mediator complex subunit 1)
- GSDMB (gasdermin B)
- CDK12 (cyclin dependent kinase 12)
- ZPBP2 (zona pellucida binding protein 2)
- NEUROD2 (neuronal differentiation 2)
- PPP1R1B (protein phosphatase 1 regulatory inhibitor subunit 1B)
- STARD3 (StAR related lipid transfer domain containing 3)
- TCAP (titin-cap)
- PNMT (phenylethanolamine N-methyltransferase)
- ERBB2 (erb-b2 receptor tyrosine kinase 2)
- PGAP3 (post-GPI attachment to proteins phospholipase 3)
- GRB7 (growth factor receptor bound protein 7)
- MIR4728 (microRNA 4728)
- MIEN1 (migration and invasion enhancer 1)
- IKZF3 (IKAROS family zinc finger 3)
- MTM1 (myotubularin 1)
- WNK3 (WNK lysine deficient protein kinase 3)
- PHF8 (PHD finger protein 8)
- FAM120C (family with sequence similarity 120 member C)
- KDM5C (lysine demethylase 5C)
- IQSEC2 (IQ motif and Sec7 domain ArfGEF 2)
- TSR2 (TSR2 ribosome maturation factor)
- HUWE1 (HECT, UBA and WWE domain containing E3 ubiquitin protein ligase 1)
- FGD1 (FYVE, RhoGEF and PH domain containing 1)
- HSD17B10 (hydroxysteroid 17-beta dehydrogenase 10)
- RIBC1 (RIB43A domain with coiled-coils 1)
- MIRLET7F2 (microRNA let-7f-2)
- GNL3L (G protein nucleolar 3 like)
- MIR98 (microRNA 98)
- SMC1A (structural maintenance of chromosomes 1A)
- FAM156A (family with sequence similarity 156 member A)
- TSPYL2 (TSPY like 2)
- GPR173 (G protein-coupled receptor 173)
- SEZ6L (seizure related 6 homolog like)
- MYO18B (myosin XVIIIB)

Low copy number (13):
- RHD (Rh blood group D antigen)
- ZNF595 (zinc finger protein 595)
- ZNF718 (zinc finger protein 718)
- LOC646214 (p21 (RAC1) activated kinase 2 pseudogene)
- CHEK2P2 (CHEK2 pseudogene 2)
- GOLGA8CP (golgin A8 family member C, pseudogene)
- GOLGA6L6 (golgin A6 family like 6 (gene/pseudogene))
- HERC2P7 (HERC2 pseudogene 7)
- POTEB (POTE ankyrin domain family member B)
- NF1P2 (neurofibromin 1 pseudogene 2)
- NBEAP1 (neurobeachin pseudogene 1)
- HERC2P3 (HERC2 pseudogene 3)
- ALG1L2 (ALG1 chitobiosyldiphosphodolichol beta-mannosyltransferase like 2)
